# ROBO receptors bind AKAP5

Organism: Homo sapiens
Source: Harmonizome dataset Reactome Pathways 2024
Set type: pathway
Association: protein-pathway associations from curated pathways
Measurement: association by literature curation

Genes (9):
- ROBO3 (roundabout guidance receptor 3)
- PRKACA (protein kinase cAMP-activated catalytic subunit alpha)
- PRKCA (protein kinase C alpha)
- PRKACG (protein kinase cAMP-activated catalytic subunit gamma)
- ROBO2 (roundabout guidance receptor 2)
- PPP3CB (protein phosphatase 3 catalytic subunit beta)
- PRKAR2A (protein kinase cAMP-dependent type II regulatory subunit alpha)
- AKAP5 (A-kinase anchoring protein 5)
- PRKACB (protein kinase cAMP-activated catalytic subunit beta)

Link: https://reactome.org/PathwayBrowser/#/R-HSA-9010642
